Organism: Xenopus tropicalis
Source: Gene Ontology annotations
Aspect: biological process
Evidence codes: IBA biological aspect of ancestor

Genes annotated directly (1):
- cgas (cyclic GMP-AMP synthase): involved in, IBA

GO term: paracrine signaling
The transfer of information from one cell to another, where the signal travels from the signal-producing cell to the receiving cell by passive diffusion or bulk flow in intercellular fluid. The signaling cell and the receiving cell are usually in the vicinity of each other.
Identifier: GO:0038001
Synonyms: paracrine signalling
Parent terms: is a cell-cell signaling
